SUP-B15
Homo sapiens, Harmonizome dataset COSMIC Cell Line Gene Mutation Profiles

disease: acute lymphoblastic leukemia (Cell Line Ontology, CLO_0009161)

Set type: cell line
Association: gene-cell line associations by mutation of gene in cell line
Measurement: gene mutation by data aggregation

Genes (273):
ABCA6 ABCC3 ACAD10 ACSM2B ADAMTS5 ADAMTSL2 ADAMTSL4 ADCY1 ADCY3 ADCY5 ADGRF5 AHNAK2 AKR7L ALDOA ALOX12 AMPH ANKFN1 ANKRD36C ANKRD42 ANO2 APC APOA4 ARIH2 ATP6V0E2 ATP8B3
B3GALNT2 BAG3 BTBD2 CABP5 CABYR CAPG CARMIL1 CCDC146 CCDC33 CCDC88C CCL7 CDH19 CENPV CEP164 CEP85L CEP89 CFAP65 CHAMP1 CHRNA6 CNTN2 COL5A1 CPPED1 CROCC CROT CSRNP3
CTNNA2 CTR9 CTTNBP2NL CYP2A6 CYP4F8 DCAF4L2 DDX23 DEAF1 DEFB116 DGKI DHX57 DIO3 DNAH2 DNAH6 DNAJB5 DOCK3 DPP9 DTNA DYRK4 DYSF EBPL EIF4G3 EIF4H EIF6 EPB41L4A
EPHA10 EPN1 ERI2 ESRRG EXT2 FADS1 FAM124B FAM186B FAM78A FBLIM1 FBXO7 FLT1 FMO6P FN3K FRYL GAS6 GATAD2B GIGYF2 GJB6 GLRB GLYCTK H2AC11 H2BC18 HMCN1 HMX2
HNF4A HP1BP3 HSPA5 HTR1D HTRA2 HYDIN IFI35 IGF2R IL12RB2 IL16 IL17RD INPP4B INSM1 ITGA3 KCNA2 KIAA1549 KIAA1671 KIF21B KIRREL3 KLF10 KLK9 KLRG2 KMT2C KMT2D KPTN
KRT31 LAMB3 LARP1 LBX2 LCE1A LEF1 LEPR LIMK1 LRFN5 LRP1B LRRC37B LRRC55 LRTM2 MANBA MAP3K5 MBD6 MCC MCF2L MFSD6L MLYCD MRPS31 MTMR2 MTUS1 MUC12 MUC16
MYH8 MYOF NAALAD2 NARS2 NBPF10 NIPBL NKTR NLRP1 NOTCH4 NOX5 NPRL3 NR1H3 NXF3 OBSCN OFD1 OR11H6 OR2G2 OR56A1 OSBPL1A OVOL1 PADI3 PAPLN PCDHGB3 PCDHGC3 PDCD6IP
PDS5B PEX1 PHB2 PIK3C2A PIMREG PKHD1 PLCE1 PLEKHN1 PLG PLXDC2 PLXNB1 POLR3E PPEF2 PPP1R37 PPP1R42 PRKCI PRKCZ PTH2R PTK2B PTPN13 PTPRO RABL6 RANBP2 RBKS RECQL5
RHPN2 RIBC2 RIN2 RNF215 ROCK2 RP1L1 RPA4 RPL5 S100A13 SAMD13 SCG2 SEL1L SERINC1 SFI1 SIPA1L2 SLC26A9 SLC30A8 SMC1B SNAP29 SORCS1 SORL1 SPACA1 SPAG5 SPATA31D1 SPATA31D4
SSBP4 STXBP5 SULF1 SYBU SYNE1 TAF1 TANC1 TBC1D10C TCP10L2 TDRD12 TDRD9 TECRL TENM4 THUMPD3 TMCC1 TNPO1 TRAPPC10 TRIM49B TRIM69 TRPM3 TRPV3 TSC22D2 TSPOAP1 TSPYL5 TUBB
UBL5 URB2 USH2A USP34 VCAN VN1R2 VPS36 WBP11 WDR27 WDR31 WNT1 ZFP37 ZFP90 ZFR ZNF215 ZNF230 ZNF345 ZNF429 ZNF534 ZNF585B ZNF614 ZNF622 ZNF844
